# GO0019003 gdp binding

Organism: Homo sapiens
Source: miEAA, miRWalk GO mature

microRNAs (59):
hsa-let-7a-5p, hsa-let-7b-5p, hsa-let-7e-5p, hsa-let-7g-5p, hsa-miR-1-3p, hsa-miR-101-3p, hsa-miR-103a-3p, hsa-miR-1228-3p, hsa-miR-124-3p, hsa-miR-126-3p, hsa-miR-128-3p, hsa-miR-130a-3p, hsa-miR-130b-3p, hsa-miR-132-3p, hsa-miR-143-3p, hsa-miR-148b-3p, hsa-miR-151a-5p, hsa-miR-155-5p, hsa-miR-15a-5p, hsa-miR-15b-5p, hsa-miR-16-5p, hsa-miR-181a-5p, hsa-miR-181c-5p, hsa-miR-18a-3p, hsa-miR-18a-5p,
hsa-miR-192-5p, hsa-miR-193b-3p, hsa-miR-196a-5p, hsa-miR-197-3p, hsa-miR-19a-3p, hsa-miR-19b-3p, hsa-miR-21-5p, hsa-miR-214-3p, hsa-miR-215-5p, hsa-miR-217-5p, hsa-miR-223-3p, hsa-miR-26b-5p, hsa-miR-29a-3p, hsa-miR-30a-5p, hsa-miR-30b-5p, hsa-miR-320a-3p, hsa-miR-324-3p, hsa-miR-335-5p, hsa-miR-339-5p, hsa-miR-33a-5p, hsa-miR-34a-5p, hsa-miR-375-3p, hsa-miR-376a-5p, hsa-miR-421, hsa-miR-423-3p,
hsa-miR-423-5p, hsa-miR-451a, hsa-miR-455-5p, hsa-miR-484, hsa-miR-518b, hsa-miR-622, hsa-miR-877-3p, hsa-miR-92a-3p, hsa-miR-96-5p
